Relations of Homo sapiens UBA52 in MSigDB transcription factor motif sets, through Pathway Commons

UBA52 has its expression controlled by CREB1; E4F1; NRF1; YY1.